glutathione peroxidase activity
Danio rerio, Gene Ontology annotations

Catalysis of the reaction: 2 glutathione + H2O2 = oxidized glutathione + 2 H2O.

Identifier: GO:0004602
Parent terms: is a peroxidase activity
Aspect: molecular function
Evidence codes: IBA biological aspect of ancestor; IEA electronic annotation

Genes annotated directly (3):
- gstk1 (glutathione S-transferase kappa 1): enables, IEA
- gpx8 (glutathione peroxidase 8 (putative)): enables, IEA
- gstk2 (glutathione S-transferase kappa 2): enables, IEA

Genes annotated directly: enables, IBA (5):
- gpx4a (glutathione peroxidase 4a)
- gpx4b (glutathione peroxidase 4b)
- ltc4s (leukotriene C4 synthase)
- gpx9 (glutathione peroxidase 9)
- alox5ap (arachidonate 5-lipoxygenase activating protein)

Genes annotated directly: enables, IEA; IBA (4):
gpx2 gpx3 gpx1b gpx1a
